# Lewy body corona

Organism: Gallus gallus
Source: Gene Ontology annotations
Aspect: cellular component
Evidence codes: IEA electronic annotation

The periphery of a Lewy body. In Parkinson's disease, it contains spherical accumulations of filaments arranged in a loose, radiating array.

Genes annotated directly (1):
- FBXO7 (F-box protein 7): located in, IEA

Identifier: GO:1990038
Parent terms: is a cellular anatomical structure; part of Lewy body
